indirect flight muscle motor neuron DLMN5
Drosophila melanogaster, Alliance of Genome Resources curated wild-type expression

Motor neuron that innervates the dorsal longitudinal indirect flight muscles 5 and 6 (45a and b) (Ikeda and Koenig, 1988). It has a very large soma, located contralateral to its innervated muscles, near the dorsal midline between the pro- and meso-thoracic neuromeres (Ikeda and Koenig, 1988). Its dendrites are mainly contralateral, but also some ipsilateral, to its soma, in the dorsal mesothoracic neuromere (Ikeda and Koenig, 1988). Its axon exits the ventral nerve cord in the posterior dorsal mesothoracic nerve (Ikeda and Koenig, 1988).

Identifier: FBbt:00004079
Synonyms: DLMN5; flight muscle motor neuron MN5; indirect flight flight muscle 45a-b motor neuron; indirect flight flight muscle DLM5-6 motor neuron; indirect flight muscle motor neuron DLMNa/b; indirect flight muscle motor neuron MN5
Parent terms: is a DLM motor neuron

Genes expressed here (3):
- futsch (futsch): (pharate adult stage P12, in situ reporter) PMID:23293292; (pharate adult stage P8, in situ reporter) PMID:23293292; 14 more
- kay (kayak): (pharate adult stage P14, in situ reporter) PMID:23293292; (pharate adult stage P12(ii), in situ reporter) PMID:23293292; 13 more
- Toll-6 (Toll-6): (pharate adult stage P10, in situ reporter) PMID:23293292; (pharate adult stage P11(ii), in situ reporter) PMID:23293292; 13 more
